# invasive growth: increased (part 4 of 4)

Organism: Saccharomyces cerevisiae S288C
Source: Saccharomyces Genome Database phenotype annotations

Penetration of cells into a solid substrate during filamentous growth.

Genes whose perturbation gives this phenotype, continued:
- SPT2: overexpression, homozygous diploid, systematic mutation set, nitrogen-sufficient medium, agar invasion score: 0.99; enhanced pseudohyphal growth, based on elevated invasiveness PMID:23410832
- SPT21: overexpression, homozygous diploid, systematic mutation set, nitrogen-sufficient medium, agar invasion score: 0.99; enhanced pseudohyphal growth, based on elevated invasiveness PMID:23410832
- SRP1: overexpression, homozygous diploid, systematic mutation set, nitrogen-sufficient medium, agar invasion score: 0.97; enhanced pseudohyphal growth, based on elevated invasiveness PMID:23410832
- SRP72: overexpression, homozygous diploid, systematic mutation set, nitrogen-sufficient medium, agar invasion score: 0.94; enhanced pseudohyphal growth, based on elevated invasiveness PMID:23410832
- SRS2: overexpression, homozygous diploid, systematic mutation set, nitrogen-sufficient medium, agar invasion score: 0.99; enhanced pseudohyphal growth, based on elevated invasiveness PMID:23410832
- SRT1: overexpression, homozygous diploid, systematic mutation set, nitrogen-sufficient medium, agar invasion score: 0.98; enhanced pseudohyphal growth, based on elevated invasiveness PMID:23410832
- SSA2: overexpression, homozygous diploid, systematic mutation set, nitrogen-sufficient medium, agar invasion score: 0.96; enhanced pseudohyphal growth, based on elevated invasiveness PMID:23410832
- SSC1: overexpression, homozygous diploid, systematic mutation set, nitrogen-sufficient medium, agar invasion score: 0.96; enhanced pseudohyphal growth, based on elevated invasiveness PMID:23410832
- SSK1: overexpression, homozygous diploid, systematic mutation set, nitrogen-sufficient medium, agar invasion score: 0.97; enhanced pseudohyphal growth, based on elevated invasiveness PMID:23410832
- SSN8: overexpression, homozygous diploid, systematic mutation set, nitrogen-sufficient medium, agar invasion score: 0.97; enhanced pseudohyphal growth, based on elevated invasiveness PMID:23410832
- STE11: activation, classical genetics, increased invasive growth relative to wt in this fMAPK hyperactive mutantt PMID:38560781
- STE12: overexpression, classical genetics PMID:23223039; overexpression, homozygous diploid, systematic mutation set, nitrogen-sufficient medium, agar invasion score: 0.98; enhanced pseudohyphal growth, based on elevated invasiveness PMID:23410832; unspecified, classical genetics PMID:31810988; 1 more
- STE24: overexpression, homozygous diploid, systematic mutation set, nitrogen-sufficient medium, agar invasion score: 0.96; enhanced pseudohyphal growth, based on elevated invasiveness PMID:23410832
- STP2: overexpression, homozygous diploid, systematic mutation set, nitrogen-sufficient medium, agar invasion score: 0.97; enhanced pseudohyphal growth, based on elevated invasiveness PMID:23410832
- STU2: overexpression, homozygous diploid, systematic mutation set, nitrogen-sufficient medium, agar invasion score: 0.98; enhanced pseudohyphal growth, based on elevated invasiveness PMID:23410832
- SUL1: overexpression, homozygous diploid, systematic mutation set, nitrogen-sufficient medium, agar invasion score: 0.96; enhanced pseudohyphal growth, based on elevated invasiveness PMID:23410832
- SUN4: overexpression, homozygous diploid, systematic mutation set, nitrogen-sufficient medium, agar invasion score: 0.94; enhanced pseudohyphal growth, based on elevated invasiveness PMID:23410832
- SUR7: overexpression, homozygous diploid, systematic mutation set, nitrogen-sufficient medium, agar invasion score: 0.99; enhanced pseudohyphal growth, based on elevated invasiveness PMID:23410832
- SUT2 (Sut2p): overexpression, homozygous diploid, systematic mutation set, nitrogen-sufficient medium, agar invasion score: 0.99; enhanced pseudohyphal growth, based on elevated invasiveness PMID:23410832
- SVP26: overexpression, homozygous diploid, systematic mutation set, nitrogen-sufficient medium, agar invasion score: 0.98; enhanced pseudohyphal growth, based on elevated invasiveness PMID:23410832
- SWC4: overexpression, homozygous diploid, systematic mutation set, nitrogen-sufficient medium, agar invasion score: 0.96; enhanced pseudohyphal growth, based on elevated invasiveness PMID:23410832
- SWE1: overexpression, homozygous diploid, systematic mutation set, nitrogen-sufficient medium, agar invasion score: 0.99; enhanced pseudohyphal growth, based on elevated invasiveness PMID:23410832
- SYH1: overexpression, homozygous diploid, systematic mutation set, nitrogen-sufficient medium, agar invasion score: 0.99; enhanced pseudohyphal growth, based on elevated invasiveness PMID:23410832
- SYM1: overexpression, homozygous diploid, systematic mutation set, nitrogen-sufficient medium, agar invasion score: 0.99; enhanced pseudohyphal growth, based on elevated invasiveness PMID:23410832
- SYP1: overexpression, homozygous diploid, systematic mutation set, nitrogen-sufficient medium, agar invasion score: 0.99; enhanced pseudohyphal growth, based on elevated invasiveness PMID:23410832
- TAF1: overexpression, homozygous diploid, systematic mutation set, nitrogen-sufficient medium, agar invasion score: 0.99; enhanced pseudohyphal growth, based on elevated invasiveness PMID:23410832
- TAZ1 (lysophosphatidylcholine acyltransferase): overexpression, homozygous diploid, systematic mutation set, nitrogen-sufficient medium, agar invasion score: 0.94; enhanced pseudohyphal growth, based on elevated invasiveness PMID:23410832
- TBF1: overexpression, homozygous diploid, systematic mutation set, nitrogen-sufficient medium, agar invasion score: 0.99; enhanced pseudohyphal growth, based on elevated invasiveness PMID:23410832
- TCD2 (tRNA threonylcarbamoyladenosine dehydratase): overexpression, homozygous diploid, systematic mutation set, nitrogen-sufficient medium, agar invasion score: 0.99; enhanced pseudohyphal growth, based on elevated invasiveness PMID:23410832
- TCP1: overexpression, homozygous diploid, systematic mutation set, nitrogen-sufficient medium, agar invasion score: 0.97; enhanced pseudohyphal growth, based on elevated invasiveness PMID:23410832
- TDA4: overexpression, homozygous diploid, systematic mutation set, nitrogen-sufficient medium, agar invasion score: 0.99; enhanced pseudohyphal growth, based on elevated invasiveness PMID:23410832
- TDA6 (Tda6p): overexpression, homozygous diploid, systematic mutation set, nitrogen-sufficient medium, agar invasion score: 0.99; enhanced pseudohyphal growth, based on elevated invasiveness PMID:23410832
- TDA9 (Tda9p): overexpression, homozygous diploid, systematic mutation set, nitrogen-sufficient medium, agar invasion score: 0.99; enhanced pseudohyphal growth, based on elevated invasiveness PMID:23410832
- TEC1: unspecified, classical genetics PMID:15620357; overexpression, classical genetics PMID:23223039; overexpression, homozygous diploid, systematic mutation set, nitrogen-sufficient medium, agar invasion score: 0.98; enhanced pseudohyphal growth, based on elevated invasiveness PMID:23410832
- TFA1: overexpression, classical genetics, galactose (2%), hyper-invasive growth identified using the plate-washing assay PMID:33335117
- THS1: overexpression, homozygous diploid, systematic mutation set, nitrogen-sufficient medium, agar invasion score: 0.94; enhanced pseudohyphal growth, based on elevated invasiveness PMID:23410832
- TIF4631: overexpression, homozygous diploid, systematic mutation set, nitrogen-sufficient medium, agar invasion score: 0.98; enhanced pseudohyphal growth, based on elevated invasiveness PMID:23410832
- TIF4632: overexpression, homozygous diploid, systematic mutation set, nitrogen-sufficient medium, agar invasion score: 0.97; enhanced pseudohyphal growth, based on elevated invasiveness PMID:23410832
- TIM54: overexpression, homozygous diploid, systematic mutation set, nitrogen-sufficient medium, agar invasion score: 0.99; enhanced pseudohyphal growth, based on elevated invasiveness PMID:23410832
- TIP1: null, classical genetics, YPD (10% glucose), 1.9-fold increase in invasive growth on YPD containing 10% and 16% glucose but not on YPD containing PMID:32665277; null, classical genetics, YPD (2% glucose) | sorbitol (8%), 5.6-fold increase in invasive growth on high osmolarity medium (YPD with 2% glucose and 8% sorbitol) PMID:32665277
- TIS11: overexpression, homozygous diploid, systematic mutation set, nitrogen-sufficient medium, agar invasion score: 0.99; enhanced pseudohyphal growth, based on elevated invasiveness PMID:23410832
- TLD1: overexpression, classical genetics, large increase in agar invasion compared to wt where it is negligible PMID:34482605; overexpression, classical genetics, nitrogen limiting, increased invasive growth relative to wt in nitrogen-limiting media PMID:39245192
- TMA108: overexpression, homozygous diploid, systematic mutation set, nitrogen-sufficient medium, agar invasion score: 0.99; enhanced pseudohyphal growth, based on elevated invasiveness PMID:23410832
- TOA1: overexpression, homozygous diploid, systematic mutation set, nitrogen-sufficient medium, agar invasion score: 0.97; enhanced pseudohyphal growth, based on elevated invasiveness PMID:23410832
- TOD6: overexpression, homozygous diploid, systematic mutation set, nitrogen-sufficient medium, agar invasion score: 0.99; enhanced pseudohyphal growth, based on elevated invasiveness PMID:23410832
- TOG1: overexpression, homozygous diploid, systematic mutation set, nitrogen-sufficient medium, agar invasion score: 0.99; enhanced pseudohyphal growth, based on elevated invasiveness PMID:23410832
- TOP1: overexpression, homozygous diploid, systematic mutation set, nitrogen-sufficient medium, agar invasion score: 0.98; enhanced pseudohyphal growth, based on elevated invasiveness PMID:23410832
- TOS3: overexpression, homozygous diploid, systematic mutation set, nitrogen-sufficient medium, agar invasion score: 0.98; enhanced pseudohyphal growth, based on elevated invasiveness PMID:23410832
- TOS8: overexpression, homozygous diploid, systematic mutation set, nitrogen-sufficient medium, agar invasion score: 0.96; enhanced pseudohyphal growth, based on elevated invasiveness PMID:23410832
- TPC1: overexpression, homozygous diploid, systematic mutation set, nitrogen-sufficient medium, agar invasion score: 0.99; enhanced pseudohyphal growth, based on elevated invasiveness PMID:23410832
- TPK3: null, classical genetics, rich medium PMID:9811878; overexpression, homozygous diploid, systematic mutation set, nitrogen-sufficient medium, agar invasion score: 0.96; enhanced pseudohyphal growth, based on elevated invasiveness PMID:23410832
- TRF5: overexpression, homozygous diploid, systematic mutation set, nitrogen-sufficient medium, agar invasion score: 0.98; enhanced pseudohyphal growth, based on elevated invasiveness PMID:23410832
- TRM1: overexpression, homozygous diploid, systematic mutation set, nitrogen-sufficient medium, agar invasion score: 0.98; enhanced pseudohyphal growth, based on elevated invasiveness PMID:23410832
- TUM1 (thiosulfate sulfurtransferase): overexpression, homozygous diploid, systematic mutation set, nitrogen-sufficient medium, agar invasion score: 0.99; enhanced pseudohyphal growth, based on elevated invasiveness PMID:23410832
- TVP38: overexpression, homozygous diploid, systematic mutation set, nitrogen-sufficient medium, agar invasion score: 0.99; enhanced pseudohyphal growth, based on elevated invasiveness PMID:23410832
- TYE7: overexpression, homozygous diploid, systematic mutation set, nitrogen-sufficient medium, agar invasion score: 0.95; enhanced pseudohyphal growth, based on elevated invasiveness PMID:23410832
- TYW1: overexpression, homozygous diploid, systematic mutation set, nitrogen-sufficient medium, agar invasion score: 0.95; enhanced pseudohyphal growth, based on elevated invasiveness PMID:23410832
- UBA1: overexpression, homozygous diploid, systematic mutation set, nitrogen-sufficient medium, agar invasion score: 0.99; enhanced pseudohyphal growth, based on elevated invasiveness PMID:23410832
- UBP1: overexpression, homozygous diploid, systematic mutation set, nitrogen-sufficient medium, agar invasion score: 0.99; enhanced pseudohyphal growth, based on elevated invasiveness PMID:23410832
- UBP3: overexpression, homozygous diploid, systematic mutation set, nitrogen-sufficient medium, agar invasion score: 0.96; enhanced pseudohyphal growth, based on elevated invasiveness PMID:23410832
- UBP5: overexpression, homozygous diploid, systematic mutation set, nitrogen-sufficient medium, agar invasion score: 0.96; enhanced pseudohyphal growth, based on elevated invasiveness PMID:23410832
- UBX7: overexpression, homozygous diploid, systematic mutation set, nitrogen-sufficient medium, agar invasion score: 0.99; enhanced pseudohyphal growth, based on elevated invasiveness PMID:23410832
- UFO1: overexpression, homozygous diploid, systematic mutation set, nitrogen-sufficient medium, agar invasion score: 0.97; enhanced pseudohyphal growth, based on elevated invasiveness PMID:23410832
- UGA4 (Uga4p): overexpression, homozygous diploid, systematic mutation set, nitrogen-sufficient medium, agar invasion score: 0.99; enhanced pseudohyphal growth, based on elevated invasiveness PMID:23410832
- UPC2: overexpression, classical genetics PMID:26448198
- UTP21: overexpression, homozygous diploid, systematic mutation set, nitrogen-sufficient medium, agar invasion score: 0.95; enhanced pseudohyphal growth, based on elevated invasiveness PMID:23410832
- UTR2: overexpression, homozygous diploid, systematic mutation set, nitrogen-sufficient medium, agar invasion score: 0.97; enhanced pseudohyphal growth, based on elevated invasiveness PMID:23410832
- VAB2: overexpression, homozygous diploid, systematic mutation set, nitrogen-sufficient medium, agar invasion score: 0.95; enhanced pseudohyphal growth, based on elevated invasiveness PMID:23410832
- VAC17: overexpression, homozygous diploid, systematic mutation set, nitrogen-sufficient medium, agar invasion score: 0.99; enhanced pseudohyphal growth, based on elevated invasiveness PMID:23410832
- VAM3 (SNAP receptor VAM3): overexpression, homozygous diploid, systematic mutation set, nitrogen-sufficient medium, agar invasion score: 0.99; enhanced pseudohyphal growth, based on elevated invasiveness PMID:23410832
- VAS1: overexpression, homozygous diploid, systematic mutation set, nitrogen-sufficient medium, agar invasion score: 0.96; enhanced pseudohyphal growth, based on elevated invasiveness PMID:23410832
- VHR1 (Vhr1p): overexpression, homozygous diploid, systematic mutation set, nitrogen-sufficient medium, agar invasion score: 0.99; enhanced pseudohyphal growth, based on elevated invasiveness PMID:23410832
- VHR2: overexpression, homozygous diploid, systematic mutation set, nitrogen-sufficient medium, agar invasion score: 0.98; enhanced pseudohyphal growth, based on elevated invasiveness PMID:23410832
- VID30: overexpression, homozygous diploid, systematic mutation set, nitrogen-sufficient medium, agar invasion score: 0.94; enhanced pseudohyphal growth, based on elevated invasiveness PMID:23410832
- VIP1: null, classical genetics, hyper-invasive growth relative to wt PMID:29939992; reduction of function, classical genetics, hyperinvasive growth relative to wt in the kinase-defective mutant PMID:29939992
- VMA21: overexpression, homozygous diploid, systematic mutation set, nitrogen-sufficient medium, agar invasion score: 0.99; enhanced pseudohyphal growth, based on elevated invasiveness PMID:23410832
- VPH2: overexpression, homozygous diploid, systematic mutation set, nitrogen-sufficient medium, agar invasion score: 0.99; enhanced pseudohyphal growth, based on elevated invasiveness PMID:23410832
- VPS4: overexpression, homozygous diploid, systematic mutation set, nitrogen-sufficient medium, agar invasion score: 0.98; enhanced pseudohyphal growth, based on elevated invasiveness PMID:23410832
- VPS41: overexpression, homozygous diploid, systematic mutation set, nitrogen-sufficient medium, agar invasion score: 0.99; enhanced pseudohyphal growth, based on elevated invasiveness PMID:23410832
- VPS501: overexpression, homozygous diploid, systematic mutation set, nitrogen-sufficient medium, agar invasion score: 0.98; enhanced pseudohyphal growth, based on elevated invasiveness PMID:23410832
- VPS64: overexpression, homozygous diploid, systematic mutation set, nitrogen-sufficient medium, agar invasion score: 0.99; enhanced pseudohyphal growth, based on elevated invasiveness PMID:23410832
- VPS73: overexpression, homozygous diploid, systematic mutation set, nitrogen-sufficient medium, agar invasion score: 0.98; enhanced pseudohyphal growth, based on elevated invasiveness PMID:23410832
- VRP1: overexpression, homozygous diploid, systematic mutation set, nitrogen-sufficient medium, agar invasion score: 0.99; enhanced pseudohyphal growth, based on elevated invasiveness PMID:23410832
- VSB1: overexpression, homozygous diploid, systematic mutation set, nitrogen-sufficient medium, agar invasion score: 0.96; enhanced pseudohyphal growth, based on elevated invasiveness PMID:23410832
- WAR1: overexpression, homozygous diploid, systematic mutation set, nitrogen-sufficient medium, agar invasion score: 0.99; enhanced pseudohyphal growth, based on elevated invasiveness PMID:23410832
- WHI4: overexpression, homozygous diploid, systematic mutation set, nitrogen-sufficient medium, agar invasion score: 0.99; enhanced pseudohyphal growth, based on elevated invasiveness PMID:23410832
- WSC3: overexpression, homozygous diploid, systematic mutation set, nitrogen-sufficient medium, agar invasion score: 0.98; enhanced pseudohyphal growth, based on elevated invasiveness PMID:23410832
- WWM1: overexpression, homozygous diploid, systematic mutation set, nitrogen-sufficient medium, agar invasion score: 0.98; enhanced pseudohyphal growth, based on elevated invasiveness PMID:23410832
- XBP1: overexpression, homozygous diploid, systematic mutation set, nitrogen-sufficient medium, agar invasion score: 0.97; enhanced pseudohyphal growth, based on elevated invasiveness PMID:23410832
- YAK1: overexpression, homozygous diploid, systematic mutation set, nitrogen-sufficient medium, agar invasion score: 0.99; enhanced pseudohyphal growth, based on elevated invasiveness PMID:23410832
- YAP1801: overexpression, homozygous diploid, systematic mutation set, nitrogen-sufficient medium, agar invasion score: 0.99; enhanced pseudohyphal growth, based on elevated invasiveness PMID:23410832
- YAR070C: overexpression, homozygous diploid, systematic mutation set, nitrogen-sufficient medium, agar invasion score: 0.98; enhanced pseudohyphal growth, based on elevated invasiveness PMID:23410832
- YBL071C: overexpression, homozygous diploid, systematic mutation set, nitrogen-sufficient medium, agar invasion score: 0.96; enhanced pseudohyphal growth, based on elevated invasiveness PMID:23410832
- YBL096C: overexpression, homozygous diploid, systematic mutation set, nitrogen-sufficient medium, agar invasion score: 0.98; enhanced pseudohyphal growth, based on elevated invasiveness PMID:23410832
- YBR090C: overexpression, homozygous diploid, systematic mutation set, nitrogen-sufficient medium, agar invasion score: 0.99; enhanced pseudohyphal growth, based on elevated invasiveness PMID:23410832
- YBR226C: overexpression, homozygous diploid, systematic mutation set, nitrogen-sufficient medium, agar invasion score: 0.95; enhanced pseudohyphal growth, based on elevated invasiveness PMID:23410832
- YCK1: overexpression, homozygous diploid, systematic mutation set, nitrogen-sufficient medium, agar invasion score: 0.99; enhanced pseudohyphal growth, based on elevated invasiveness PMID:23410832
- YCL046W: overexpression, homozygous diploid, systematic mutation set, nitrogen-sufficient medium, agar invasion score: 0.94; enhanced pseudohyphal growth, based on elevated invasiveness PMID:23410832
- YDJ1: overexpression, homozygous diploid, systematic mutation set, nitrogen-sufficient medium, agar invasion score: 0.98; enhanced pseudohyphal growth, based on elevated invasiveness PMID:23410832
- YDL221W: overexpression, homozygous diploid, systematic mutation set, nitrogen-sufficient medium, agar invasion score: 0.99; enhanced pseudohyphal growth, based on elevated invasiveness PMID:23410832
- YDR442W: overexpression, homozygous diploid, systematic mutation set, nitrogen-sufficient medium, agar invasion score: 0.99; enhanced pseudohyphal growth, based on elevated invasiveness PMID:23410832
- YDR514C: overexpression, homozygous diploid, systematic mutation set, nitrogen-sufficient medium, agar invasion score: 0.95; enhanced pseudohyphal growth, based on elevated invasiveness PMID:23410832
- YEL030C-A: overexpression, homozygous diploid, systematic mutation set, nitrogen-sufficient medium, agar invasion score: 0.97; enhanced pseudohyphal growth, based on elevated invasiveness PMID:23410832
- YGL108C: overexpression, homozygous diploid, systematic mutation set, nitrogen-sufficient medium, agar invasion score: 0.97; enhanced pseudohyphal growth, based on elevated invasiveness PMID:23410832
- YGL177W: overexpression, homozygous diploid, systematic mutation set, nitrogen-sufficient medium, agar invasion score: 0.95; enhanced pseudohyphal growth, based on elevated invasiveness PMID:23410832
- YGR026W: overexpression, homozygous diploid, systematic mutation set, nitrogen-sufficient medium, agar invasion score: 0.99; enhanced pseudohyphal growth, based on elevated invasiveness PMID:23410832
- YGR064W: overexpression, homozygous diploid, systematic mutation set, nitrogen-sufficient medium, agar invasion score: 0.96; enhanced pseudohyphal growth, based on elevated invasiveness PMID:23410832
- YGR067C: overexpression, homozygous diploid, systematic mutation set, nitrogen-sufficient medium, agar invasion score: 0.99; enhanced pseudohyphal growth, based on elevated invasiveness PMID:23410832
- YGR107W: overexpression, homozygous diploid, systematic mutation set, nitrogen-sufficient medium, agar invasion score: 0.95; enhanced pseudohyphal growth, based on elevated invasiveness PMID:23410832
- YHM2: overexpression, homozygous diploid, systematic mutation set, nitrogen-sufficient medium, agar invasion score: 0.98; enhanced pseudohyphal growth, based on elevated invasiveness PMID:23410832
- YIL055C: overexpression, homozygous diploid, systematic mutation set, nitrogen-sufficient medium, agar invasion score: 0.98; enhanced pseudohyphal growth, based on elevated invasiveness PMID:23410832
- YIP1: overexpression, homozygous diploid, systematic mutation set, nitrogen-sufficient medium, agar invasion score: 0.97; enhanced pseudohyphal growth, based on elevated invasiveness PMID:23410832
- YIR042C: overexpression, homozygous diploid, systematic mutation set, nitrogen-sufficient medium, agar invasion score: 0.95; enhanced pseudohyphal growth, based on elevated invasiveness PMID:23410832
- YJL132W (uncharacterized protein): overexpression, homozygous diploid, systematic mutation set, nitrogen-sufficient medium, agar invasion score: 0.97; enhanced pseudohyphal growth, based on elevated invasiveness PMID:23410832
- YJL222W-B: overexpression, homozygous diploid, systematic mutation set, nitrogen-sufficient medium, agar invasion score: 0.95; enhanced pseudohyphal growth, based on elevated invasiveness PMID:23410832
- YKL156C-A: overexpression, homozygous diploid, systematic mutation set, nitrogen-sufficient medium, agar invasion score: 0.95; enhanced pseudohyphal growth, based on elevated invasiveness PMID:23410832
- YKR005C: overexpression, homozygous diploid, systematic mutation set, nitrogen-sufficient medium, agar invasion score: 0.94; enhanced pseudohyphal growth, based on elevated invasiveness PMID:23410832
- YLR152C: overexpression, homozygous diploid, systematic mutation set, nitrogen-sufficient medium, agar invasion score: 0.94; enhanced pseudohyphal growth, based on elevated invasiveness PMID:23410832
- YLR177W: overexpression, homozygous diploid, systematic mutation set, nitrogen-sufficient medium, agar invasion score: 0.98; enhanced pseudohyphal growth, based on elevated invasiveness PMID:23410832
- YLR230W: overexpression, homozygous diploid, systematic mutation set, nitrogen-sufficient medium, agar invasion score: 0.96; enhanced pseudohyphal growth, based on elevated invasiveness PMID:23410832
- YLR358C: overexpression, homozygous diploid, systematic mutation set, nitrogen-sufficient medium, agar invasion score: 0.95; enhanced pseudohyphal growth, based on elevated invasiveness PMID:23410832
- YLR374C: overexpression, homozygous diploid, systematic mutation set, nitrogen-sufficient medium, agar invasion score: 0.98; enhanced pseudohyphal growth, based on elevated invasiveness PMID:23410832
- YLR428C: overexpression, homozygous diploid, systematic mutation set, nitrogen-sufficient medium, agar invasion score: 0.95; enhanced pseudohyphal growth, based on elevated invasiveness PMID:23410832
- YMD8: overexpression, homozygous diploid, systematic mutation set, nitrogen-sufficient medium, agar invasion score: 0.98; enhanced pseudohyphal growth, based on elevated invasiveness PMID:23410832
- YME2: overexpression, homozygous diploid, systematic mutation set, nitrogen-sufficient medium, agar invasion score: 0.98; enhanced pseudohyphal growth, based on elevated invasiveness PMID:23410832
- YNL109W: overexpression, homozygous diploid, systematic mutation set, nitrogen-sufficient medium, agar invasion score: 0.99; enhanced pseudohyphal growth, based on elevated invasiveness PMID:23410832
- YNL115C: overexpression, homozygous diploid, systematic mutation set, nitrogen-sufficient medium, agar invasion score: 0.98; enhanced pseudohyphal growth, based on elevated invasiveness PMID:23410832
- YNR021W: overexpression, homozygous diploid, systematic mutation set, nitrogen-sufficient medium, agar invasion score: 0.97; enhanced pseudohyphal growth, based on elevated invasiveness PMID:23410832
- YOL029C: overexpression, homozygous diploid, systematic mutation set, nitrogen-sufficient medium, agar invasion score: 0.97; enhanced pseudohyphal growth, based on elevated invasiveness PMID:23410832
- YOL107W: overexpression, homozygous diploid, systematic mutation set, nitrogen-sufficient medium, agar invasion score: 0.94; enhanced pseudohyphal growth, based on elevated invasiveness PMID:23410832
- YOR062C (uncharacterized protein): overexpression, homozygous diploid, systematic mutation set, nitrogen-sufficient medium, agar invasion score: 0.95; enhanced pseudohyphal growth, based on elevated invasiveness PMID:23410832
- YOR283W: overexpression, homozygous diploid, systematic mutation set, nitrogen-sufficient medium, agar invasion score: 0.94; enhanced pseudohyphal growth, based on elevated invasiveness PMID:23410832
- YOR387C: overexpression, homozygous diploid, systematic mutation set, nitrogen-sufficient medium, agar invasion score: 0.95; enhanced pseudohyphal growth, based on elevated invasiveness PMID:23410832
- YPL071C: overexpression, homozygous diploid, systematic mutation set, nitrogen-sufficient medium, agar invasion score: 0.99; enhanced pseudohyphal growth, based on elevated invasiveness PMID:23410832
- YPL077C: overexpression, homozygous diploid, systematic mutation set, nitrogen-sufficient medium, agar invasion score: 0.96; enhanced pseudohyphal growth, based on elevated invasiveness PMID:23410832
- YPR077C: overexpression, homozygous diploid, systematic mutation set, nitrogen-sufficient medium, agar invasion score: 0.96; enhanced pseudohyphal growth, based on elevated invasiveness PMID:23410832
- YPR148C: overexpression, homozygous diploid, systematic mutation set, nitrogen-sufficient medium, agar invasion score: 0.95; enhanced pseudohyphal growth, based on elevated invasiveness PMID:23410832
- YPT10: overexpression, homozygous diploid, systematic mutation set, nitrogen-sufficient medium, agar invasion score: 0.99; enhanced pseudohyphal growth, based on elevated invasiveness PMID:23410832
- YRB30: overexpression, homozygous diploid, systematic mutation set, nitrogen-sufficient medium, agar invasion score: 0.99; enhanced pseudohyphal growth, based on elevated invasiveness PMID:23410832
- YRM1: overexpression, homozygous diploid, systematic mutation set, nitrogen-sufficient medium, agar invasion score: 0.97; enhanced pseudohyphal growth, based on elevated invasiveness PMID:23410832
- YRR1: overexpression, homozygous diploid, systematic mutation set, nitrogen-sufficient medium, agar invasion score: 0.99; enhanced pseudohyphal growth, based on elevated invasiveness PMID:23410832
- YSH1: overexpression, homozygous diploid, systematic mutation set, nitrogen-sufficient medium, agar invasion score: 0.98; enhanced pseudohyphal growth, based on elevated invasiveness PMID:23410832
- YSR3: overexpression, homozygous diploid, systematic mutation set, nitrogen-sufficient medium, agar invasion score: 0.96; enhanced pseudohyphal growth, based on elevated invasiveness PMID:23410832
